Organism: Rattus norvegicus
Source: miEAA, KEGG mature

microRNAs (7):
- rno-miR-351-3p
- rno-miR-146a-5p
- rno-miR-378a-3p
- rno-miR-133a-3p
- rno-miR-503-5p
- rno-miR-199a-5p
- rno-miR-30c-1-3p

microRNA set: Ubiquitin mediated proteolysis
